Organism: Homo sapiens
Source: Harmonizome dataset Sanger Dependency Map Cancer Cell Line Proteomics
Set type: cell line
Association: gene-cell line associations by differential expression of genes across cell lines
Measurement: protein expression by mass spectrometry

Higher abundance (100):
- ABI2 (abl interactor 2)
- ACTR1B (actin related protein 1B)
- ACYP1 (acylphosphatase 1)
- AGPAT2 (1-acylglycerol-3-phosphate O-acyltransferase 2)
- APOC3 (apolipoprotein C3)
- APOE (apolipoprotein E)
- ARK2N (arkadia (RNF111) N-terminal like PKA signaling regulator 2N)
- ARL2BP (ARF like GTPase 2 binding protein)
- ATF2 (activating transcription factor 2)
- ATP6V1B2 (ATPase H+ transporting V1 subunit B2)
- ATP6V1H (ATPase H+ transporting V1 subunit H)
- BUB1B (BUB1 mitotic checkpoint serine/threonine kinase B)
- CAP1 (cyclase associated actin cytoskeleton regulatory protein 1)
- CCP110 (centriolar coiled-coil protein 110)
- CFDP1 (chromatin remodeling protein CFDP1)
- CIRBP (cold inducible RNA binding protein)
- CKB (creatine kinase B)
- CMIP (c-Maf inducing protein)
- CPSF7 (cleavage and polyadenylation specific factor 7)
- CYB5A (cytochrome b5 type A)
- DDX17 (DEAD-box helicase 17)
- DIS3 (DIS3 exosome endoribonuclease and 3'-5' exoribonuclease)
- DTNA (dystrobrevin alpha)
- ENO2 (enolase 2)
- ENY2 (ENY2 transcription and export complex 2 subunit)
- FECH (ferrochelatase)
- FN3KRP (fructosamine 3 kinase related protein)
- FPGT (fucose-1-phosphate guanylyltransferase)
- GABARAPL2 (GABA type A receptor associated protein like 2)
- GDI1 (GDP dissociation inhibitor 1)
- HDHD2 (haloacid dehalogenase like hydrolase domain containing 2)
- HMGN2 (high mobility group nucleosomal binding domain 2)
- HNRNPD (heterogeneous nuclear ribonucleoprotein D)
- HNRNPH2 (heterogeneous nuclear ribonucleoprotein H2)
- HNRNPM (heterogeneous nuclear ribonucleoprotein M)
- HTATSF1 (HIV-1 Tat specific factor 1)
- IGHD (immunoglobulin heavy constant delta)
- ITIH2 (inter-alpha-trypsin inhibitor heavy chain 2)
- KIF5C (kinesin family member 5C)
- KLC2 (kinesin light chain 2)
- LANCL1 (LanC like glutathione S-transferase 1)
- LOC102724603 (uncharacterized LOC102724603)
- LRBA (LPS responsive beige-like anchor protein)
- LSM14A (LSM14A mRNA processing body assembly factor)
- MAPRE2 (microtubule associated protein RP/EB family member 2)
- MARK2 (microtubule affinity regulating kinase 2)
- MBD1 (methyl-CpG binding domain protein 1)
- MBTD1 (mbt domain containing 1)
- ME2 (malic enzyme 2)
- MED29 (mediator complex subunit 29)
- MICALL1 (MICAL like 1)
- MRPL2 (mitochondrial ribosomal protein L2)
- MTCL2 (microtubule crosslinking factor 2)
- NISCH (nischarin)
- OR4K3 (olfactory receptor family 4 subfamily K member 3 (gene/pseudogene))
- PARP1 (poly(ADP-ribose) polymerase 1)
- PFKFB2 (6-phosphofructo-2-kinase/fructose-2,6-biphosphatase 2)
- PIP4P1 (phosphatidylinositol-4,5-bisphosphate 4-phosphatase 1)
- PLD2 (phospholipase D2)
- POLR2C (RNA polymerase II subunit C)
- PPIE (peptidylprolyl isomerase E)
- PPT1 (palmitoyl-protein thioesterase 1)
- PRPS2 (phosphoribosyl pyrophosphate synthetase 2)
- PRPSAP2 (phosphoribosyl pyrophosphate synthetase associated protein 2)
- PSIP1 (PC4 and SRSF1 interacting protein 1)
- RBM26 (RNA binding motif protein 26)
- RNF138 (ring finger protein 138)
- ROCK1 (Rho associated coiled-coil containing protein kinase 1)
- RPA1 (replication protein A1)
- RPA2 (replication protein A2)
- RPA3 (replication protein A3)
- RPRD1A (regulation of nuclear pre-mRNA domain containing 1A)
- RPS6KA1 (ribosomal protein S6 kinase A1)
- SCRN3 (secernin 3)
- SETD2 (SET domain containing 2, histone lysine methyltransferase)
- SH3GLB2 (SH3 domain containing GRB2 like, endophilin B2)
- SLC39A11 (solute carrier family 39 member 11)
- SMAD4 (SMAD family member 4)
- SMAP2 (small ArfGAP2)
- SNRPF (small nuclear ribonucleoprotein polypeptide F)
- SRP14 (signal recognition particle 14)
- TAGLN3 (transgelin 3)
- TARDBP (TAR DNA binding protein)
- TERF2IP (TERF2 interacting protein)
- TFDP1 (transcription factor Dp-1)
- TPPP3 (tubulin polymerization promoting protein family member 3)
- TRIP10 (thyroid hormone receptor interactor 10)
- TRIT1 (tRNA isopentenyltransferase 1)
- TRMT5 (tRNA methyltransferase 5)
- TUBB2B (tubulin beta 2B class IIb)
- TUBB3 (tubulin beta 3 class III)
- UCHL3 (ubiquitin C-terminal hydrolase L3)
- VAT1L (vesicle amine transport 1 like)
- VMA21 (vacuolar ATPase assembly factor VMA21)
- VTN (vitronectin)
- XRCC6 (X-ray repair cross complementing 6)
- ZMPSTE24 (zinc metallopeptidase STE24)
- ZMYM3 (zinc finger MYM-type containing 3)
- ZNF24 (zinc finger protein 24)
- ZW10 (zw10 kinetochore protein)

Lower abundance (100):
ACAD8, ACBD5, AK6, ARNT, ATAD3A, ATAD3B, B2M, BCOR, BMS1, BOP1, C1orf174, CA12, CASKIN2, CASP8, CCSER2, CNTFR, COLGALT2, DDX21, DIMT1, DNPEP, DPAGT1, EHBP1L1, EHD4, EMG1, EYA3,
FAM184B, GLTP, GNL2, GSDME, GTF2E2, GTPBP10, HEATR1, HIF1AN, HSP90AB4P, IDE, IFIT5, L2HGDH, LACTB2, LAMC2, LAMTOR4, LLPH, LMAN2, LOC100129924, M6PR, MED1, METTL1, METTL9, MPHOSPH8, MRPL14, MRPL3,
MRPS12, MRPS14, MRPS16, MRPS17, MRPS2, MRPS30, MRPS33, MTPAP, NFKB1, NIT2, NOC3L, NOL10, NOL11, NOL9, NOP16, NOP2, OS9, OSTC, OXA1L, P4HA2, PLIN3, POMP, PPFIBP1, PPP3R1, PREB,
QKI, REEP5, RPL36, RPL7L1, RPS27L, RRP12, RRP7A, RRP9, RTN4IP1, SCARB1, SCYL1, SEC24A, SLC25A24, SNAP23, STXBP3, SUCLG1, SUPV3L1, TAMM41, TCOF1, TRMT1, UTP14A, UTP15, UTP20, UTP3, ZNHIT2

Gene list: NCI-H1963
cell line derived from Small Cell Lung Carcinoma Tumour (Cell Model Passports, SIDM00760)
Link: https://cellmodelpassports.sanger.ac.uk/passports/SIDM00760
